Organism: Rattus norvegicus
Source: miEAA, GO Annotations indirect mature

microRNAs (1):
- rno-miR-107-3p

microRNA set: Golgi reassembly (GO:0090168)
